Organism: Mus musculus
Source: MSigDB 2026.2.Mm, Mammalian Phenotype Ontology

Members (251):
4921509C19Rik A1cf Aadacl4 Abcb4 Abcg2 Abcg8 Actr8 Adamts1 Adcy6 Agt Agtr2 Ajap1 Akr1b1 Aldh16a1 Anxa6 Ap4e1 Aqp1 Art1 Asb5 Atrip Avpr2 Bach1 Baz2a Bbs10 Bbs4
Bbs7 Bms1 Brms1 Bsnd C9 Cacna2d3 Camkmt Camsap3 Carf Cast Cbx6 Ccdc18 Ccdc57 Cd84 Cdca5 Cdh23 Cdh4 Ceacam16 Cep295nl Cers5 Cfap36 Chek2 Chn1 Clcn2 Clcnkb
Cldn13 Cldn17 Cldn19 Cldn2 Cldn7 Cltrn Col4a4 Coq6 Cyb561d2 Cyb5d1 Cyb5d2 Cybb Cybc1 Cyp11a1 Cyp2c23 Cyp4a10 Cyrib Dcx Dhx30 Dipk1a Dlg4 Dnaaf2 Dnaja1 Dnajb12 Dnajc14
Dntt Dpy30 Drd2 Drd3 Duoxa2 Dusp4 Dync1i2 Elk4 Elof1 Emc10 Entpd1 Ermp1 Espnl Evc Exoc4 F2r Fam120c Fam161a Fam185a Fam186b Fam53b Farsa Fbxo7 Fbxw18 Fdxacb1
Fkbp9 Gad2 Gar1 Ghr Gimap6 Gjd4 Gmnc Grin2d Guca2b Gys2 H1f10 Herc1 Hsd11b2 Hsf2 Hspa4l Htr1f Htr7 Hycc1 Ifnl3 Il24 Irf8 Itga8 Itpr1 Jam2 Kcne1
Kcnj1 Kcnj10 Kcnk5 Kif1b Kmt2d Krt77 Lin7c Lrba Lsm1 Macir Mas1 Masp1 Mdk Mlx Mmp13 Mmut Mocs2 Moxd1 Mpv17 Mrps25 Mybbp1a Myl12b Myo7a Myo7b Nacad
Ncald Ndfip2 Ndufa8 Ndufs1 Nedd4l Nfat5 Nfatc4 Nfkb1 Nmrk2 Nppa Nr3c2 Pcsk4 Pigh Pla2g4f Plet1 Pnmt Polr2h Pou3f3 Ppp1r26 Prdm5 Prdm8 Prep Ptger1 Rab20 Rab40c
Rab5a Resp18 Rnf10 Rnf25 Rps6kl1 Rxfp2 Scel Scnn1b Scnn1g Sctr Sdha Sesn3 Sgk1 Sik3 Slc12a1 Slc12a3 Slc1a1 Slc24a5 Slc25a47 Slc26a3 Slc29a3 Slc2a9 Slc35f5 Slc38a10 Slc4a11
Slc4a4 Slc5a2 Slc6a3 Slc8a3 Slco1b2 Slco4c1 Smoc2 Snapin Sorbs2 Sox18 Spp1 Sptssa Stk39 Stub1 Sval1 Svep1 Syce1l Syn3 Tbc1d4 Tenm4 Tex101 Tfcp2l1 Tgfb1 Timm22 Tmem151b
Tmprss15 Trak1 Trappc9 Trarg1 Trim9 Tsc22d3 Txnip Ube2m Ulk3 Umod Unc80 Upk2 Ush1c Usp15 Vav2 Vav3 Vdr Vsig4 Wdr62 Wnk1 Wnk4 Wwox Ydjc Zbtb32 Zbtb4
Zfp341

Gene list: MP_ABNORMAL_SODIUM_ION_HOMEOSTASIS
anomaly in the processes involved in the maintenance of an internal equilibrium of sodium ions within the body or between a cell and its external environment
Exact source: MP:0011977
